Organism: Homo sapiens
Source: ChEA3 tissue library, circulatory
Content: genes co-expressed with the factor in samples of this tissue

Co-expressed genes (300):
DDX52, ZC3HAV1, RP11-24B13.2, NUDT19, DCP1A, FKBP1C, RNF2, EIF5AL1, GPR37L1, SERPINB9, NHSL1, RP11-365F18.3, ARF6, RP11-358L22.2, RPS3AP46, ADNP, TTLL2, ETV6, MTND4P30, RPS13P2, ITPRIPL1, HERPUD2, CTD-2192J16.17, FAM124A, ZNF285,
WDR36, RNF222, RP11-354K4.1, CNOT9, AC083899.1, ADH6, MIXL1, PDGFA, C19orf67, POTEI, OR7E162P, HNF4A, FKBP9P1, SLC60A2P1, RP11-324H7.1, MARCKSL1P2, RAP2B, GBP1P1, DNAJA2, ZNF286B, RP1-190J20.2, LRTM1, DCD, RPS6KA6, PPM1N,
IQCK, RAB2B, BTN3A2, RP11-209M4.1, BICDL2, RAPGEF4, PCDHA5, NOG, RP11-451G4.2, GRIN2A, ANKRD36BP1, NCR1, PLAG1, CEPT1, CTC-359D24.3, LIN52, TCAM1P, AC006509.7, ZNF99, ADAM17, NKX3-1, FOXD2, CNDP1, VDAC1P8, FAR2P1,
PGBD5, TDRD12, SLC25A48, ABC13-47656900H15.1, GCM1, SLC4A1, KSR2, SHISA2, TTC39C, APOOL, PLD5, RPL23AP87, RP11-722G7.1, C2orf68, CAPN12, AC008686.1, DCAKD, GPR35, BCL10, CCNI2, FAM76A, UBTFL9, ARID3A, CEACAM22P, DCLRE1C,
EEF1A1P31, GJD2, UNGP1, ELAVL3, TMEM68, GABBR2, RHOXF2, IQCN, SIX3, AC004692.5, ZBTB8A, CELF5, RP13-93L13.2, ZNF333, AMER3, PAK1IP1, UBE2G1, SLITRK2, ZNF280B, ZC3HAV1L, PPP3CA, SLC35F1, CTD-2369P2.10, KB-1980E6.2, GPR157,
MIX23, HMGN2P17, CTD-2521M24.4, DLX6, STYX, CTC-543D15.1, MLLT3, RP11-113I24.1, CCT6B, CCDC158, ZNF317, RP5-928E24.4, RAD52, POLD3, PDZD7, ANKS1B, AC002429.5, AC002310.17, RP11-617J18.1, FZD5, SYT14, RP11-8J23.1, ADD2, LRRC19, LYPD5,
MYO3B, AC073055.2, ARHGEF26, RP11-492D6.3, YY1, STK31, ACTBP8, ZNF268, PPAT, RP11-154D6.2, TMEM209, OSTCP1, SCYL3, TAT, IGHVII-20-3, CIROZ, TTC22, KCNG4, ZDHHC8BP, PCDHB1, CRB1, CNOT7, HOXA3, SLC7A9, AC013474.4,
MOSMO, DNAJB5P1, SLC24A2, RP11-111F16.2, MARCHF6, RP11-292B8.2, CNEP1R1, ZNF2, MTR, ZNF688, RP11-12M9.4, RP11-15G8.1, CRIPT, FSCN1P1, RP1-296G17.3, LYPD4, RPL7P20, WDR43, PAN3, Z97634.3, SLX4IP, POU2F3, XPNPEP3, ZNF462, CTC-479C5.12,
SETP4, METTL2A, RAP2C, NUTF2, HTATSF1P1, EIF5AP2, RP11-629F19.1, PER2, AC136616.1, PRRT2, LLNLF-187D8.1, MEFV, KCNJ14, APOF, MEI4, RP11-244N20.7, RP5-961K14.2, ANKRD40, SUDS3, CHST5, DNMT3A, OR9Q1, TMTC3, ZNF738, SEC14L3,
ASB8, GATAD2B, RIC8B, BROX, RP11-255B23.1, GGT6, CASKIN1, LGI1, RPSAP26, SPATA17, LRRC4C, RP11-290L1.4, GPX1P2, SENP7, TMEM150B, ACTG1P21, PEAK3, CLEC4C, RPL21P127, OR51E2, AL590762.6, NMD3, CNR2, ARX, GRM3,
CEP41, CBX1P1, SLITRK1, AC004386.4, RP11-428P16.3, CFAP107, TBXA2R, RP11-40G16.1, AICDA, CTD-2290C23.2, GEMIN6, DDX25, PIGM, RP11-480I12.9, SETP9, ZNF284, PPIL6, FAM171B, NPM1P11, CTD-2325K12.1, CTD-2515H24.1, BMS1P9, KHDRBS2, CTC-512J14.7, RP11-244J10.1,
AC009065.1, PAK5, MTHFD2P1, MYO15A, RPL21P121, RP11-613F7.1, SLC25A51P3, EIF4E, FAM9B, PP2D1, SUMO1P2, SETP16, HNRNPKP3, ARL6IP1P1, CTD-2060C23.1, CDC42P4, SCGB2A2, PNPO, ABC7-42418200C9.1, TAPBP, PPP1R27, SLC17A8, CRB2, EIF3EP2, TBX6

Transcription factor: ZNF280C (zinc finger protein 280C)
